Organism: Homo sapiens
Source: miEAA, GO Annotations indirect mature

microRNAs (4):
hsa-miR-124-3p hsa-miR-148b-3p hsa-miR-26b-5p hsa-miR-9-5p

microRNA set: (R)-carnitine transmembrane transporter activity (GO:1901235)
